microRNA set: positive regulation of tumor necrosis factor-mediated signaling pathway (GO:1903265)
Species: Homo sapiens
Database: miEAA, GO Annotations mature

microRNAs (1):
hsa-miR-1246
